Pathway: Levocabastine H1-Antihistamine Action
Species: Rattus norvegicus
Database: SMPDB, Enrichment Map gene sets
Identifier: SMP0060224
Note: members projected from human orthologs

Genes (7):
Hrh1, Plcb1, Prkcb, Gnaq, Nfkb1, Itpr1, Gnb1
